NONMMUG034848
Mus musculus, miEAA, NPInter mature

microRNAs (2):
mmu-miR-369-3p mmu-miR-323-3p
